protein localization to phagophore assembly site
Xenopus tropicalis, Gene Ontology annotations

Any process in which a protein is transported to, or maintained at, the phagophore assembly site (PAS).

Identifier: GO:0034497
Synonyms: protein localisation to phagophore assembly site; protein localization to PAS
Parent terms: is a intracellular protein localization; part of autophagosome assembly
Aspect: biological process
Evidence codes: IBA biological aspect of ancestor; IEA electronic annotation

Genes annotated directly (3):
- atg16l1 (autophagy related 16 like 1): acts upstream of or within, IEA
- wipi1 (WD repeat domain, phosphoinositide interacting 1): acts upstream of or within, IEA | involved in, IBA
- wipi2 (WD repeat domain, phosphoinositide interacting 2): acts upstream of or within, IEA | involved in, IBA

Genes annotated directly: involved in, IBA (6):
atg9a wdr45b wdr45 atg13 atg9b lrba
